# TG(20:1(11Z)/22:5(7Z,10Z,13Z,16Z,19Z)/18:3(6Z,9Z,12Z))

Organism: Homo sapiens
Source: Harmonizome dataset HMDB Metabolites of Enzymes
Set type: metabolite
Association: protein-metabolite associations by manual literature curation
Measurement: association by literature curation

Genes (34):
LIPA, CES1, MGLL, CEL, LPL, CETP, DGAT1, LIPC, APOA1, APOA4, LIPE, APOC3, CPT2, APOE, LIPF, PNLIPRP1, DGAT2, MOGAT1, P4HB, CPT1B, SLC27A1, PNPLA4, PNLIPRP2, MOGAT2, APOB,
APOA5, MTTP, PNLIP, LIPG, CD36, MOGAT3, PNPLA3, PLB1, CPT1A

Link: http://www.hmdb.ca/metabolites/HMDB50818
